Organism: Homo sapiens
Source: Harmonizome dataset GeneRIF Biological Term Annotations
Set type: biological term
Association: gene-biological term associations from literature-supported statements describing functions of genes
Measurement: association by literature curation

Genes (8):
- CBX5 (chromobox 5)
- CDAN1 (codanin 1)
- GANC (glucosidase alpha, neutral C)
- GATA1 (GATA binding protein 1)
- KIF23 (kinesin family member 23)
- MVK (mevalonate kinase)
- SEC23A (SEC23 homolog A, COPII component)
- SEC23B (SEC23 homolog B, COPII component)

Gene set: dyserythropoietic
